# vulva cancer

Organism: Danio rerio
Source: Alliance of Genome Resources disease annotations
Evidence codes: IEA electronic annotation

A female reproductive organ cancer that is located in the vulva.

Associated genes (16):
- mhc1zja (major histocompatibility complex class I ZJA): implicated via orthology, IEA based on HLA-A (Hsa)
- mhc1zda (major histocompatibility complex class I ZDA): implicated via orthology, IEA based on HLA-A (Hsa)
- akt1 (AKT serine/threonine kinase 1): marker via orthology, IEA based on AKT1 (Hsa)
- mmp13a.1 (matrix metallopeptidase 13a, tandem duplicate 1): marker via orthology, IEA based on MMP13 (Hsa)
- mhc1zfa (major histocompatibility complex class I ZFA): implicated via orthology, IEA based on HLA-A (Hsa)
- mhc2dcb (major histocompatibility complex class II DCB gene): implicated via orthology, IEA based on HLA-DQB1 (Hsa), HLA-DRB1 (Hsa)
- mhc1zca (major histocompatibility complex class I ZCA): implicated via orthology, IEA based on HLA-A (Hsa)
- mhc1uba (major histocompatibility complex class I UBA): implicated via orthology, IEA based on HLA-A (Hsa)
- mhc2dgb (major histocompatibility complex class II DGB gene): implicated via orthology, IEA based on HLA-DQB1 (Hsa), HLA-DRB1 (Hsa)
- mhc2dab (major histocompatibility complex class II DAB gene): implicated via orthology, IEA based on HLA-DQB1 (Hsa), HLA-DRB1 (Hsa)
- mhc2dbb (major histocompatibility complex class II DBB gene): implicated via orthology, IEA based on HLA-DQB1 (Hsa), HLA-DRB1 (Hsa)
- mhc2d8.45b1 (major histocompatibility complex class II d8.45b1): implicated via orthology, IEA based on HLA-DQB1 (Hsa), HLA-DRB1 (Hsa)
- mmp13b (matrix metallopeptidase 13b): marker via orthology, IEA based on MMP13 (Hsa)
- mhc1uma (major histocompatibility complex class I UMA): implicated via orthology, IEA based on HLA-A (Hsa)
- mhc1zea (major histocompatibility complex class I ZEA): implicated via orthology, IEA based on HLA-A (Hsa)
- mhc1zba (major histocompatibility complex class I ZBA): implicated via orthology, IEA based on HLA-A (Hsa)

Further genes annotated to more specific terms (3):
cdc25b ywhaqa ywhaqb

Identifier: DOID:1245
Synonyms: cancer of the vulva; cancer of vulva; Ca vulva; malignant neoplasm of vulva; malignant tumor of vulva; malignant vulvar tumor
Parent terms: is a female reproductive organ cancer; is a Vulvar Neoplasms
Child terms with annotated genes: vulva carcinoma (3)
